Set: GOBP_AORTA_MORPHOGENESIS
Species: Homo sapiens
Database: MSigDB 2026.2.Hs, GO biological process
Description: aorta morphogenesis
Exact source: GO:0035909

Members (27):
ACVRL1, ADAMTS9, BMPR1A, COL3A1, DLL4, EFEMP2, ENG, FOXH1, HES1, HEY1, HEY2, JAG1, LRP1, MIR143, MIR145, MIR205, MIR29B1, MYLK, PDGFRB, PROX1, RBPJ, SOX4, TBX1, TBX2, TFAP2B,
TGFB2, TGFBR2
